EGFR
Homo sapiens, Harmonizome dataset Hub Proteins Protein-Protein Interactions

epidermal growth factor receptor. The protein encoded by this gene is a transmembrane glycoprotein that is a member of the protein kinase superfamily. This protein is a receptor for members of the epidermal growth factor family. EGFR is a cell surface protein that binds to epidermal growth factor. Binding of the protein to a ligand induces receptor dimerization and tyrosine autophosphorylation and leads to cell proliferation. Mutations in this gene are associated with lung cancer. Multiple alternatively spliced transcript variants that encode different protein isoforms have been found for this gene. [provided by RefSeq, Jul 2010] (NCBI Entrez Gene Database, 1956)

Link: http://www.ncbi.nlm.nih.gov/gene/1956
Set type: hub protein
Association: protein-hub protein associations from aggregated protein-protein interaction data
Measurement: association by data aggregation

Genes (450):
SRC, IFNAR2, PTPN6, SHC2, HSPB1, XPOT, ANKS1A, TNC, RIN1, EHD4, SLC3A2, GABARAPL2, CAMK2G, FKBP4, RABGEF1, APBB3, PIK3CD, SYK, HNRNPK, PLD2, TNK2, H3C11, SELENOP, AHSA1, PPP2CA,
GOT1, CD5, PTPN12, S100A7, CBLB, CAMK2A, KRT5, IGF1, H3C12, PRDX1, NCAM1, DCTN2, HCLS1, EPS15, KRT18, PDK3, FGF7, DUSP3, CDCP1, APBB2, HGS, WAS, SOCS1, PIK3R3, TPM1,
SLA, SNX4, HGF, PLCG2, TLR4, CALM3, HTT, PTK6, GRB7, SGSM2, DOK5, FGFR1, LRRC59, PLSCR1, FAH, CSRP1, UBASH3A, PKIA, FASTKD4, FGF1, UCHL1, FCGR2A, ADRM1, CBR1, VEGFA,
KRAS, FGF9, PTK2B, KRT8, CDC25A, EEF1G, KRT14, ARF6, DNAJA2, PRKAR1B, CNTN2, SFN, H3C8, HSPA1A, TPI1, CASP3, COL9A3, EGF, MGARP, UBC, HNRNPH1, SOCS5, RAB3A, FGF8, CBLC,
MAPK8IP2, TRIP4, HDAC6, NHERF1, PCNA, XRCC6, HSPA4, CCND1, HEXIM1, TJP1, TUBA4A, ATP5F1B, GPM6B, ELF3, STAT1, CSK, CAV3, DNAJA1, IRS4, PDGFD, PDCD6IP, CCDC50, AP2M1, YWHAZ, SHC3,
FOS, ITGA5, VEGFC, SH3BGRL3, TRPV3, TXN, AKAP12, PDGFRB, PAK1, PLEC, ABL1, OAZ1, TEK, PSMB4, UBASH3B, HRAS, PTPN11, JUP, S100A9, GUSB, JAK1, FGF22, JAK2, PIN4, SPCS2,
FGF12, PIK3R1, ACTA1, CEP152, CRKL, CDH1, H3C1, PRKAR1A, PTPN1, KRT17, CD82, STUB1, CDK1, PKP2, LIN7A, GRB10, MAP2K1, PIK3CG, BCR, SH2B1, TLN1, DOK6, ALDOA, SCAMP3, PIK3R2,
GAB1, IRS1, LRSAM1, FGF5, AIP, EPN1, DNAJC4, AR, CTNND1, CAV2, ATXN10, EPHB4, SOCS3, BTC, NCK2, RAE1, TUBB, HSP90AA1, PITPNA, VAV3, UBE2V2, ARHGAP35, TUBA1A, EPS8, SEC13,
PAG1, EZR, PTPRJ, TRIM29, ESR1, PTGDS, RUSC2, CD33, CFL1, MATR3, HSPD1, MT-CO2, SHC1, CSE1L, NEDD8, GRB14, HSPA5, HOXC10, PRKACA, INS, EHD1, STIP1, SH3BP2, HSP90B1, PALS2,
DYNC1H1, ERBB3, S100A11, PIK3C2A, NUMBL, ATP2A2, CBL, PDGFC, KDR, EFNB1, ZAP70, ATP1A1, BLK, NRAS, MET, CMTM8, SCAMP1, ICAM1, PRKCA, SH2D1A, PRKCD, HBEGF, ERBB2, VEGFB, ERRFI1,
CSNK2A1, ATP5F1C, SH2B3, LRIG1, RIPK1, FGF14, ERBB4, MAPK14, USP24, ENAH, FGF20, MUC1, EGFR, CLTCL1, FGF3, SNX2, PDGFA, BCAR1, PRKCB, CTNNB1, HSPA9, NFKBIA, CASP7, FES, ANXA1,
MAP3K12, H3-4, PDGFB, EPB41, KRT6A, AHNAK, PTPRS, IGF1R, MOB4, STAM2, PLD1, SH3GL2, CEND1, ATP1B1, TNS4, SLC25A5, EPHA2, DOK4, NRG1, DEGS1, EREG, VEGFD, EEF1A1, MEGF6, CAV1,
EPPK1, MAPK3, EIF1, ANKS1B, GRB2, H3C4, GRK2, FYB1, GAPDH, CAMLG, FHL2, PRCC, SLC9D1, FKBP8, SLC25A3, MDH1, PLCG1, SH2D3A, FGF13, FGF4, EIF2B3, APBA3, SNRPD2, RGS16, STAT5A,
FN1, CALM1, CTNNA1, HSPA8, UBB, AGTR1, MAPK8IP1, SNX1, PSMD4, LYN, RAP1GAP, MYL9, VAPA, RAP1GDS1, HSP90AB1, SH2D2A, KRT7, SPRY2, H3C6, APPL1, PGF, PRKD1, ITGB4, CISH, KPNB1,
H2BC4, MAPK1, PTPRE, PXN, PIK3C2B, H3C10, YWHAQ, BCAR3, FGF23, PIK3R5, INPPL1, APBB1, KCTD9P2, MAP4K1, PSMA7, STAT3, SOCS7, AMH, YWHAE, USP8, NDN, DCN, SH3BGRL, CD44, NCK1,
PABPC1, AREG, CSNK2A2, FGF18, FGF16, MAST1, FGF10, BMX, VAV1, CRK, IGHG1, CEACAM1, FGF11, SOCS4, USP9X, RIN2, ROS1, RASA1, CDK6, FER, FAS, SH3KBP1, CDK2, H3C2, FGF19,
FGF2, PTPN2, XPO6, PEX19, DNAJA3, CALM2, GNAI2, SOS2, CLTA, PTK2, FGF21, SOS1, CLNK, PIK3CB, ATIC, CASP1, MAPK11, YES1, VAV2, PPP5C, ACTC1, TGFA, NUMB, SORBS2, H3C3,
PIK3CA, KRT1, MAP3K14, H3C7, STAT5B, ARF4, DOK2, CKAP4, OLFM1, SNX6, HNRNPF, UROD, ALCAM, GSTP1, FGF17, ABL2, H1-4, SHC4, TLR2, FGF6, WASF1, ZPR1, CEBPB, SPARCL1, CD59
